microRNA set: SERP2
Species: Homo sapiens
Database: miEAA, NPInter mature

microRNAs (7):
- hsa-miR-1224-3p
- hsa-miR-127-3p
- hsa-miR-129-2-3p
- hsa-miR-146a-3p
- hsa-miR-1914-3p
- hsa-miR-218-1-3p
- hsa-miR-588
